Organism: Candida tropicalis MYA-3404
Source: Gene Ontology annotations
Aspect: biological process
Evidence codes: IEA electronic annotation

Genes annotated directly: acts upstream of or within, IEA (7):
AHR1, CTRG_05638, CZF1, WOR1, WOR2, WOR3, WOR4

GO term: mating
The pairwise union of individuals for the purpose of sexual reproduction, ultimately resulting in the formation of zygotes.
Identifier: GO:0007618
Parent terms: is a multi-organism reproductive process; part of sexual reproduction
